microRNA set: protein localization to microtubule (GO:0035372)
Species: Homo sapiens
Database: miEAA, GO Annotations indirect mature

microRNAs (238):
hsa-let-7b-5p, hsa-let-7e-5p, hsa-miR-1-3p, hsa-miR-101-3p, hsa-miR-106a-5p, hsa-miR-106b-5p, hsa-miR-10a-5p, hsa-miR-10b-5p, hsa-miR-1178-5p, hsa-miR-122-5p, hsa-miR-1228-3p, hsa-miR-1233-5p, hsa-miR-1238-3p, hsa-miR-1247-3p, hsa-miR-1253, hsa-miR-127-5p, hsa-miR-1273h-5p, hsa-miR-1277-5p, hsa-miR-128-3p, hsa-miR-129-5p, hsa-miR-1293, hsa-miR-1305, hsa-miR-1306-5p, hsa-miR-130a-3p, hsa-miR-130b-3p,
hsa-miR-130b-5p, hsa-miR-1343-5p, hsa-miR-135b-5p, hsa-miR-149-3p, hsa-miR-149-5p, hsa-miR-153-3p, hsa-miR-15a-5p, hsa-miR-15b-5p, hsa-miR-16-5p, hsa-miR-17-5p, hsa-miR-1825, hsa-miR-185-5p, hsa-miR-188-5p, hsa-miR-18a-5p, hsa-miR-192-3p, hsa-miR-192-5p, hsa-miR-195-5p, hsa-miR-196b-5p, hsa-miR-1972, hsa-miR-199a-5p, hsa-miR-199b-5p, hsa-miR-19b-3p, hsa-miR-204-5p, hsa-miR-20a-5p, hsa-miR-20b-5p,
hsa-miR-2116-3p, hsa-miR-215-5p, hsa-miR-216a-5p, hsa-miR-216b-5p, hsa-miR-218-5p, hsa-miR-2278, hsa-miR-2355-3p, hsa-miR-23b-3p, hsa-miR-24-3p, hsa-miR-2467-5p, hsa-miR-27b-3p, hsa-miR-297, hsa-miR-300, hsa-miR-301a-3p, hsa-miR-301b-3p, hsa-miR-3074-5p, hsa-miR-30b-3p, hsa-miR-30c-1-3p, hsa-miR-30c-2-3p, hsa-miR-3122, hsa-miR-3125, hsa-miR-3133, hsa-miR-3140-3p, hsa-miR-3171, hsa-miR-3183,
hsa-miR-320a-3p, hsa-miR-324-5p, hsa-miR-328-3p, hsa-miR-335-3p, hsa-miR-338-3p, hsa-miR-339-5p, hsa-miR-342-3p, hsa-miR-3609, hsa-miR-3664-3p, hsa-miR-3666, hsa-miR-3671, hsa-miR-3674, hsa-miR-3677-5p, hsa-miR-3680-3p, hsa-miR-3689a-3p, hsa-miR-3689b-3p, hsa-miR-3689c, hsa-miR-370-3p, hsa-miR-374c-5p, hsa-miR-377-5p, hsa-miR-378a-3p, hsa-miR-381-3p, hsa-miR-383-3p, hsa-miR-3913-5p, hsa-miR-3916,
hsa-miR-3919, hsa-miR-3928-5p, hsa-miR-3940-5p, hsa-miR-3944-5p, hsa-miR-424-5p, hsa-miR-4284, hsa-miR-4295, hsa-miR-432-3p, hsa-miR-4421, hsa-miR-4428, hsa-miR-4433a-3p, hsa-miR-4433b-5p, hsa-miR-4468, hsa-miR-448, hsa-miR-4480, hsa-miR-4483, hsa-miR-4494, hsa-miR-4501, hsa-miR-4505, hsa-miR-4507, hsa-miR-450a-1-3p, hsa-miR-450b-5p, hsa-miR-4524b-3p, hsa-miR-4530, hsa-miR-454-3p,
hsa-miR-455-3p, hsa-miR-4646-3p, hsa-miR-4670-3p, hsa-miR-4684-5p, hsa-miR-4690-5p, hsa-miR-4691-5p, hsa-miR-4695-5p, hsa-miR-4701-5p, hsa-miR-4708-3p, hsa-miR-4712-5p, hsa-miR-4722-5p, hsa-miR-4723-3p, hsa-miR-4725-5p, hsa-miR-4728-5p, hsa-miR-4731-5p, hsa-miR-4742-3p, hsa-miR-4753-3p, hsa-miR-4764-5p, hsa-miR-4768-3p, hsa-miR-4773, hsa-miR-4796-3p, hsa-miR-485-5p, hsa-miR-486-3p, hsa-miR-486-5p, hsa-miR-497-5p,
hsa-miR-498-5p, hsa-miR-4999-5p, hsa-miR-499b-5p, hsa-miR-502-5p, hsa-miR-507, hsa-miR-510-5p, hsa-miR-513c-5p, hsa-miR-514b-5p, hsa-miR-5197-3p, hsa-miR-519a-3p, hsa-miR-519b-3p, hsa-miR-519c-3p, hsa-miR-519d-3p, hsa-miR-526b-3p, hsa-miR-541-3p, hsa-miR-545-5p, hsa-miR-548ah-5p, hsa-miR-548as-3p, hsa-miR-548av-5p, hsa-miR-548az-5p, hsa-miR-548c-3p, hsa-miR-548k, hsa-miR-548n, hsa-miR-548t-5p, hsa-miR-548u,
hsa-miR-557, hsa-miR-567, hsa-miR-5693, hsa-miR-5699-3p, hsa-miR-5787, hsa-miR-588, hsa-miR-593-3p, hsa-miR-607, hsa-miR-6081, hsa-miR-615-3p, hsa-miR-624-5p, hsa-miR-627-3p, hsa-miR-6513-5p, hsa-miR-654-5p, hsa-miR-655-3p, hsa-miR-656-3p, hsa-miR-660-5p, hsa-miR-665, hsa-miR-670-3p, hsa-miR-6721-5p, hsa-miR-6732-3p, hsa-miR-6749-3p, hsa-miR-6769a-5p, hsa-miR-6769b-3p, hsa-miR-6769b-5p,
hsa-miR-6778-5p, hsa-miR-6779-5p, hsa-miR-6780a-5p, hsa-miR-6785-5p, hsa-miR-6788-5p, hsa-miR-6792-3p, hsa-miR-6799-5p, hsa-miR-6800-3p, hsa-miR-6806-3p, hsa-miR-6809-5p, hsa-miR-6817-3p, hsa-miR-6818-3p, hsa-miR-6823-5p, hsa-miR-6838-5p, hsa-miR-6859-5p, hsa-miR-6873-3p, hsa-miR-6883-5p, hsa-miR-6884-5p, hsa-miR-6893-3p, hsa-miR-6895-3p, hsa-miR-7-5p, hsa-miR-7106-5p, hsa-miR-7110-3p, hsa-miR-7152-5p, hsa-miR-7161-5p,
hsa-miR-766-3p, hsa-miR-770-5p, hsa-miR-7977, hsa-miR-8054, hsa-miR-877-5p, hsa-miR-887-5p, hsa-miR-922, hsa-miR-92a-2-5p, hsa-miR-92a-3p, hsa-miR-93-3p, hsa-miR-93-5p, hsa-miR-939-5p, hsa-miR-98-5p
